Gene set: LATS2
Species: Homo sapiens
Database: Harmonizome dataset PhosphoSitePlus Substrates of Kinases
Description: large tumor suppressor kinase 2. This gene encodes a serine/threonine protein kinase belonging to the LATS tumor suppressor family. The protein localizes to centrosomes during interphase, and early and late metaphase. It interacts with the centrosomal proteins aurora-A and ajuba and is required for accumulation of gamma-tubulin and spindle formation at the onset of mitosis. It also interacts with a negative regulator of p53 and may function in a positive feedback loop with p53 that responds to cytoskeleton damage. Additionally, it can function as a co-repressor of androgen-responsive gene expression. [provided by RefSeq, Jul 2008] (NCBI Entrez Gene Database, 26524)
Link: http://www.ncbi.nlm.nih.gov/gene/26524
Set type: kinase
Association: substrate-kinase associations from low-throughput or high-throughput phosphoproteomics data
Measurement: association by data aggregation

Genes (8):
SNAI1, KIF23, ABL1, AMOTL2, AMOT, CDKN1A, YAP1, YWHAG
